# CREB3L4 (cAMP responsive element binding protein 3 like 4)

Organism: Homo sapiens
Source: ChEA3 tissue library, all tissues
Content: genes co-expressed with the factor in samples of this tissue

Co-expressed genes (300):
SPDEF, EPN3, XBP1, FOXA1, GRHL2, ALDH3B2, ESR1, ZBTB42, ESRP2, HID1, SLC9A2, CORO1B, CDH1, STARD10, TRPS1, NKX3-1, GATA3, CANT1, ERBB3, KLK2, PRLR, CYB561, MYO5C, SPINT1, SYNGR2,
GALNT6, RAB25, IQANK1, MLPH, BCAM, WASHC5, CLDN3, HOXC11, NHSL3, AP1M2, TMPRSS2, ZNF217, ACP3, RP11-40A7.2, C9orf152, THEM6, CLDN4, RHOXF1P3, IGSF3, SLC45A3, CYP4Z2P, TMEM125, LRRC31, ESRP1, ERGIC1,
LURAP1L, TMEM184A, PROM2, TTC39A, AKT1, JPT2, ST14, IRX5, ATOSA, ZNF680, HOXC13, IL20, SRMS, NECTIN4, DOP1B, MCCC2, SPON2, SMARCD2, NHERF1, AR, RHPN1, ARRDC1, NCOA2, FKBP4, SACK1H,
TRIM37, TM7SF2, RGL2, SSH3, NUMA1, FASN, RBBP8NL, CPT1A, ZG16B, KRT19, BCAS3, NHERF2, TMED3, RPSAP70, DNPEP, EHF, SLC39A6, TFAP2C, SORD, GSE1, RAB1B, KRT8, ABHD11, TDRD1, KDF1,
ACACA, SAPCD2, AGR3, STEAP2, MARK2, TSPAN13, SEC16A, IRX3, TJP3, ZNF687, SLC25A6P3, EMP2, PLEKHF2, HOXB13, TFF1, PGAP3, SLC29A2, ABCC11, ADCY6, LLGL2, SLC25A29, SLC25A10, LRRC26, CSDE1, ARFIP2,
TBC1D9, WWC1, DEGS2, TRPV6, RAB3D, HMG20B, CASZ1, TMEM132A, PYCR1, BICDL2, CCNP, ARHGAP8, AZGP1, EFHD1, CBX2, ACOT4, ATP2C2, ANXA9, ERBB2, HSPB1, PGR, DDR1, CDC42BPG, PIK3R3, TOB1,
SLC25A6, ELF3, PCNX3, OCLN, GREB1, TRPM8, PRMT6, NPY1R, PCDHB8, TRAF4, JUP, BNIPL, ERLIN2, RMND5B, SLC50A1, SNRPGP8, TLCD1, HSPE1P13, SPINT2, ZNHIT2, MUC1, PRSS8, PTPRF, ZNF561, CERS4,
LRATD2, ESR2, CRABP2, GGCT, CYP4F23P, AC018755.16, KCTD3, SPTBN2, PLXNB2, NPDC1, KLK4, NDUFA9P1, HAGHL, NCAPD3, GPR137, MLST8, WEE1, P2RX2, MYO6, ADAM15, TMEM150C, NAXE, MIPEP, SPATA20, CERS2,
ZNF552, KLK3, NECTIN2, CWH43, SLC39A11, CRACR2B, KRT18, TMEM205, NCAM2, SLC37A1, ELAPOR1, IL17RC, CD9, CHRNA2, FAAH, TBC1D9B, EFNA1, EEF1A2, SLC19A2, GSTM3, PSMD6, PLAC1, SYNE4, SIM2, CGN,
GMPPB, MIDEAS, NELFCD, TOM1L1, FOLH1, ARSD, CNOT12, FAM234B, STRA13, CACNA1H, F11R, TMPRSS13, KAZALD1, SLC33A2, ARHGEF5, JMJD8, ZNF213, LARGE2, NCOA3, H2AJ, RUSC1, SLC35B2, SIPA1L3, HNRNPF, RPS2P5,
PPM1H, ABCC5, KRT18P65, RPLP0, MDH2, PRSS22, ZMYND8, ELMO3, GNPNAT1, SYCP2, BLTP2, ARHGEF16, EPHA10, TFF3, FSCN2, SHANK2, SEMA3F, MEN1, RAB26, PPT1, SOX13, DCAF16, SREBF1, CAMSAP3, RHOV,
PTPA, C8orf82, EIF4G1, DYNC2I2, DDX54, RP11-392E22.9, EPS8L1, TMC4, USP54, APEX1, RBBP7, HOMER2, SLC2A4RG, EME2, PMVK, PAK4, DVL2, TMEM134, B3GALT4, ASH1L, BRIP1, PYCR3, SLC52A3, NECAB3, KREMEN2
